Disease: Hypopigmentation-punctate palmoplantar keratoderma syndrome
Species: Homo sapiens
Database: Orphanet rare diseases and associated genes
Description: A rare, genetic, epidermal disease characterized by punctate keratoderma on palms and soles associated with irregularly shaped hypopigmented macules (typically localized on the extremities). Ectopic calcification (e.g. early-onset calcific tendinopathy, calcinosis cutis) and pachyonychia may be occasionally associated.
Identifier: ORPHA:324561
Parent terms: is a Autosomal dominant disease associated with punctate palmoplantar keratoderma as a major feature

Associated genes (1):
- ENPP1 (ectonucleotide pyrophosphatase/phosphodiesterase 1): disease-causing germline mutation(s), PMID:24075184
